# positive regulation of cell-cell adhesion

Organism: Homo sapiens
Source: Harmonizome dataset GO Biological Process Annotations 2025
Set type: biological process
Association: gene-biological process associations from curated gene annotations
Measurement: association by literature curation

Any process that activates or increases the rate or extent of cell adhesion to another cell. (Gene Ontology, GO_0022409)

Genes (51):
PODXL, FGA, CTNNB1, PTPN23, HTN1, CEACAM6, MDK, IL1B, ADAM19, FGB, FSTL3, SKAP1, PKP3, DENND6A, FUT3, PIEZO1, CX3CL1, PTPRU, GCNT2, CNKSR3, MEGF10, CCL5, ANK3, TNF, BMP7,
SERPINF2, RNASE10, JAK1, AGER, PLAUR, PKP1, CXCL13, PLPP3, TNFSF11, FOXA2, SIRPG, FUT7, NODAL, LCK, CD3E, CD47, CD44, SMAD7, CITED2, AFDN, IL10, FLOT1, YWHAG, FGG, TJP1,
FOXA1

Link: http://amigo.geneontology.org/amigo/term/GO:0022409
